pernicious anemia
Homo sapiens, Rat Genome Database disease ontology annotations

A nutritional deficiency disease that is characterized by a decrease in red blood cells due to malabsorption of vitamin B12, has symptom fatigue, pallor, shortness of breath, glossitis, ataxia, and/or paresthesia, has material basis in atrophic gastritis, autoimmune disorder affecting the production or function of intrinsic factor, and/or genetic factors.

Identifier: DOID:13381
Synonyms: Addison's anaemia; Addison's anemia; Addison anemia; Addisons anemia; Biermer's anaemia; Biermer's anemia
Parent terms: is a vitamin B12 deficiency; is a megaloblastic anemia
Child terms with annotated genes: congenital intrinsic factor deficiency (1)
Evidence codes: IDA direct assay

Genes annotated directly (1):
- CBLIF (cobalamin binding intrinsic factor): IDA PMID:167441; IDA PMID:4434116
